# Costello syndrome

Organism: Danio rerio
Source: Alliance of Genome Resources disease annotations
Evidence codes: IEA electronic annotation

A RASopathy characterized by craniofacial dysmorphology, cardiac defects, mild mental retardation, and high birth weight followed by a failure to thrive and developmental delays.

Associated genes (4):
- hrasa (HRas proto-oncogene, GTPase a): implicated via orthology, IEA based on HRAS (Hsa), Hras (Mmu)
- hrasb (HRas proto-oncogene, GTPase b): implicated via orthology, IEA based on HRAS (Hsa), Hras (Mmu)
- rras (RAS related): implicated via orthology, IEA based on RAS1 (Sce)
- rras2 (RAS related 2): implicated via orthology, IEA based on RAS1 (Sce)

Identifier: DOID:0050469
Synonyms: CSTLO; faciocutaneoskeletal syndrome; faciocutaneoskeletal syndromes; FCS syndrome; FCS syndromes
Parent terms: is a autosomal dominant disease; is a RASopathy; is a Multiple Abnormalities; is a Craniofacial Abnormalities
